NatB complex
Danio rerio, Gene Ontology annotations

A conserved complex that catalyzes the transfer of an acetyl group to the N-terminal residue of a protein acceptor molecule that has a Met-Glu, Met-Asp, Met-Asn, or Met-Met N-terminus. In Saccharomyces the complex includes Nat3p and Mdm20p.

Identifier: GO:0031416
Synonyms: N-terminal acetyltransferase B complex
Parent terms: is a N-terminal protein acetyltransferase complex
Aspect: cellular component
Evidence codes: IBA biological aspect of ancestor

Genes annotated directly (2):
- naa20 (N-alpha-acetyltransferase 20, NatB catalytic subunit): part of, IBA
- naa25 (N-alpha-acetyltransferase 25, NatB auxiliary subunit): part of, IBA
